# sagittal sinus thrombosis

Organism: Rattus norvegicus
Source: Rat Genome Database disease ontology annotations
Evidence codes: ISO sequence orthology

Formation or presence of a blood clot (THROMBUS) in the SUPERIOR SAGITTAL SINUS or the inferior sagittal sinus. Sagittal sinus thrombosis can result from infections, hematological disorders, CRANIOCEREBRAL TRAUMA; and NEUROSURGICAL PROCEDURES. Clinical features are primarily related to the increased intracranial pressure causing HEADACHE; NAUSEA; and VOMITING. Severe cases can evolve to SEIZURES or COMA.

Genes annotated directly (3):
- F5 (coagulation factor V): ISO from CTD PMID:18382986
- Plau (plasminogen activator, urokinase): ISO from CTD PMID:10668740
- Pros1 (protein S): ISO from CTD PMID:18382986

Identifier: DOID:3576
Synonyms: sagittal sinus septic phlebitis; sagittal sinus thrombophlebitis; thrombosis of superior longitudinal sinus; thrombosis of superior sagittal sinus
Parent terms: is a intracranial sinus thrombosis
